Disease: Osteoarthritis, Experimental
Species: Mus musculus
Database: Rat Genome Database disease ontology annotations
Description: Osteoarthritis that is induced in experimental animals by creating instability in joints through surgery or chemical treatment. It represents a progressive, degenerative joint disease resulting from biochemical changes and biomechanical stresses affecting articular cartilage.
Identifier: DOID:9004332
Parent terms: is a osteoarthritis; is a Animal Disease Models
Evidence codes: IMP mutant phenotype; ISO sequence orthology

Genes annotated directly (19):
- Hspa1b (heat shock protein family A (Hsp70) member 1B): treatment, ISO PMID:16394269
- Ulk1 (unc-51 like kinase 1): treatment, ISO PMID:23589102
- Ncam1 (neural cell adhesion molecule 1): ISO PMID:31742919
- Casp3 (caspase 3): treatment, ISO PMID:29621761
- Casp8 (caspase 8): treatment, ISO PMID:29621761
- Mapk3 (mitogen-activated protein kinase 3): ISO PMID:29364174
- Map1lc3a (microtubule-associated protein 1 light chain 3 alpha): treatment, ISO PMID:23589102
- Ddr2 (discoidin domain receptor family, member 2): treatment, ISO PMID:25975052
- Trpv1 (transient receptor potential cation channel, subfamily V, member 1): treatment, ISO PMID:15837818
- Casp6 (caspase 6): treatment, ISO PMID:29621761
- Col1a1 (collagen, type I, alpha 1): treatment, ISO PMID:25128628
- Fgfr1 (fibroblast growth factor receptor 1): IMP PMID:22833219
- Casp7 (caspase 7): treatment, ISO PMID:29621761
- Hspa1a (heat shock protein family A (Hsp70) member 1A): treatment, ISO PMID:16394269
- Serpinf1 (serine (or cysteine) peptidase inhibitor, clade F, member 1): severity, IMP PMID:28122611
- Flt1 (FMS-like tyrosine kinase 1): ISO PMID:23041435
- Lrpap1 (low density lipoprotein receptor-related protein associated protein 1): ISO PMID:24754147
- Bmp4 (bone morphogenetic protein 4): ISO PMID:19404941
- Becn1 (beclin 1, autophagy related): treatment, ISO PMID:23589102
